Organism: Homo sapiens
Source: Probes & Drugs

Targets (5):
- ADRA1A (adrenoceptor alpha 1A): biochemical pActivity 5.92
- ADRA1B (adrenoceptor alpha 1B): biochemical pActivity 5.92
- ADRA1D (adrenoceptor alpha 1D): biochemical pActivity 5.92
- GRIN1 (glutamate ionotropic receptor NMDA type subunit 1): biochemical pActivity 5.18; cellular pActivity 5.27
- GRIN2B (glutamate ionotropic receptor NMDA type subunit 2B): biochemical pActivity 5.18; cellular pActivity 5.27

Compound: PD182985
